# ribonucleoprotein complex binding

Organism: Macaca mulatta
Source: Gene Ontology annotations
Aspect: molecular function
Evidence codes: IBA biological aspect of ancestor; IEA electronic annotation

Binding to a complex of RNA and protein.

Genes annotated directly (4):
- PQBP1 (polyglutamine binding protein 1): enables, IEA; IBA
- RNF135 (ring finger protein 135): enables, IBA; IEA
- SECISBP2 (SECIS binding protein 2): enables, IBA; IEA
- UHMK1 (U2AF homology motif kinase 1): enables, IBA; IEA

Genes annotated directly: enables, IEA (26):
YBX3, PPIH, PRMT7, WDR12, PHF6, CBX5, PRPF31, CKAP5, PES1, BOP1, EZH2, GEMIN4, LONRF2, DDX5, MDM2, PRMT5, ZNF593, RNASEL, SMG6, SRP54, CD2BP2, FXR1, HNRNPU, LOC719351, EEFSEC,
ITCH

Genes annotated directly: enables, IBA (4):
F7HNN5, LOC713991, RPLP1, SECISBP2L

Further genes annotated to more specific terms (119):
- NVL (nuclear VCP like)
- SERBP1 (SERPINE1 mRNA binding protein 1)
- A0A5F8ABQ2
- SEC61G (SEC61 translocon subunit gamma)
- F6TSW2
- NEMF (nuclear export mediator factor)
- DERL1 (derlin 1)
- NCLN (nicalin)
- RACK1 (receptor for activated C kinase 1)
- GEMIN5 (gem nuclear organelle associated protein 5)
- SRPRA (SRP receptor subunit alpha)
- MTRFR (mitochondrial translation release factor in rescue)
- MTG2 (mitochondrial ribosome associated GTPase 2)
- A0A1D5QBC4
- SLFN14 (schlafen family member 14)
- CPEB1 (cytoplasmic polyadenylation element binding protein 1)
- DHX33 (DEAH-box helicase 33)
- RICTOR (RPTOR independent companion of MTOR complex 2)
- RBM23 (RNA binding motif protein 23)
- NPM1 (nucleophosmin 1)
- MPV17L2 (MPV17 mitochondrial inner membrane protein like 2)
- PYM1 (PYM homolog 1, exon junction complex associated factor)
- SHFL (shiftless antiviral inhibitor of ribosomal frameshifting)
- IGHMBP2 (immunoglobulin mu DNA binding protein 2)
- GUF1 (GTP binding elongation factor GUF1)
- ERAL1 (Era like 12S mitochondrial rRNA chaperone 1)
- UNG (uracil DNA glycosylase)
- DAP (death associated protein)
- DNAJC2 (DnaJ heat shock protein family (Hsp40) member C2)
- EIF1B (eukaryotic translation initiation factor 1B)
- TMEM147 (transmembrane protein 147)
- EIF6 (eukaryotic translation initiation factor 6)
- OXA1L (OXA1L mitochondrial inner membrane protein)
- LTN1 (listerin E3 ubiquitin protein ligase 1)
- NAA15 (N-alpha-acetyltransferase 15, NatA auxiliary subunit)
- TACO1 (translational activator of cytochrome c oxidase I)
- SNRPN (small nuclear ribonucleoprotein polypeptide N)
- SBDS (SBDS ribosome maturation factor)
- SND1 (staphylococcal nuclease and tudor domain containing 1)
- SLFN12L (schlafen family member 12 like)
- NAA16 (N-alpha-acetyltransferase 16, NatA auxiliary subunit)
- NAA10 (N-alpha-acetyltransferase 10, NatA catalytic subunit)
- DAPL1 (death associated protein like 1)
- GTPBP6 (GTP binding protein 6)
- YTHDF1 (YTH N6-methyladenosine RNA binding protein F1)
- STRAP (serine/threonine kinase receptor associated protein)
- SLFN5 (schlafen family member 5)
- CPEB4 (cytoplasmic polyadenylation element binding protein 4)
- XPO5 (exportin 5)
- SPCS1 (signal peptidase complex subunit 1)
- MALSU1 (mitochondrial assembly of ribosomal large subunit 1)
- TMCO1 (transmembrane and coiled-coil domains 1)
- UNK (unk zinc finger)
- LOC714226 (BOS complex subunit NOMO1)
- EIF5A2 (eukaryotic translation initiation factor 5A2)
- MTIF3 (mitochondrial translational initiation factor 3)
- LETM2 (leucine zipper and EF-hand containing transmembrane protein 2)
- DDX3X (DEAD-box helicase 3 X-linked)
- ZNF574 (zinc finger protein 574)
- SEC61A1 (SEC61 translocon subunit alpha 1)
- PTCD3 (pentatricopeptide repeat domain 3)
- TTC5 (tetratricopeptide repeat domain 5)
- ZNF598 (zinc finger protein 598, E3 ubiquitin ligase)
- MRRF (mitochondrial ribosome recycling factor)
- EFL1 (elongation factor like GTPase 1)
- ZC3H12A (zinc finger CCCH-type containing 12A)
- DHX9 (DExH-box helicase 9)
- CPEB2 (cytoplasmic polyadenylation element binding protein 2)
- YTHDF3 (YTH N6-methyladenosine RNA binding protein F3)
- MAP3K20 (mitogen-activated protein kinase kinase kinase 20)
- BAG6 (BAG cochaperone 6)
- EIF2S1 (eukaryotic translation initiation factor 2 subunit alpha)
- F7D2W5
- IFRD2 (interferon related developmental regulator 2)
- A0A5F7ZAL9
- EIF3K (eukaryotic translation initiation factor 3 subunit K)
- NMD3 (NMD3 ribosome export adaptor)
- MRM2 (mitochondrial rRNA methyltransferase 2)
- CCDC47 (coiled-coil domain containing 47)
- RBFA (ribosome binding factor A)
- SEC61B (SEC61 translocon subunit beta)
- ZNF622 (zinc finger protein 622)
- RBM39 (RNA binding motif protein 39)
- CPSF6 (cleavage and polyadenylation specific factor 6)
- TMA16 (translation machinery associated 16 homolog)
- SLFN12 (schlafen family member 12)
- SRP72 (signal recognition particle 72)
- MTERF4 (mitochondrial transcription termination factor 4)
- UQCC5 (ubiquinol-cytochrome c reductase complex assembly factor 5)
- CSDE1 (cold shock domain containing E1)
- CINP (cyclin dependent kinase 2 interacting protein)
- NOPCHAP1 (NOP protein chaperone 1)
- MTOR (mechanistic target of rapamycin kinase)
- FMR1 (Fragile X messenger ribonucleoprotein 1)
- PELO (pelota mRNA surveillance and ribosome rescue factor)
- CPEB3 (cytoplasmic polyadenylation element binding protein 3)
- LETMD1 (LETM1 domain containing 1)
- EIF2A (eukaryotic translation initiation factor 2A)
- GTPBP10 (GTP binding protein 10)
- ABCE1 (ATP binding cassette subfamily E member 1)
- USP16 (ubiquitin specific peptidase 16)
- A0A5F7ZYR7
- GTPBP4 (GTP binding protein 4)
- EEF2 (eukaryotic translation elongation factor 2)
- LETM1 (leucine zipper and EF-hand containing transmembrane protein 1)
- DERL3 (derlin 3)
- LARP1 (La ribonucleoprotein 1, translational regulator)
- SNRPB (small nuclear ribonucleoprotein polypeptides B and B1)
- EIF1 (eukaryotic translation initiation factor 1)
- AFG2A (AFG2 AAA ATPase homolog A)
- G3BP1 (G3BP stress granule assembly factor 1)
- SRP68 (signal recognition particle 68)
- OLA1 (Obg like ATPase 1)
- DERL2 (derlin 2)
- DENR (density regulated re-initiation and release factor)
- DHX29 (DExH-box helicase 29)
- EIF5A (eukaryotic translation initiation factor 5A)
- TMEM223 (transmembrane protein 223)
- HSPA5 (heat shock protein family A (Hsp70) member 5)

Identifier: GO:0043021
Synonyms: protein-RNA complex binding; ribonucleoprotein binding; RNP binding
Parent terms: is a protein-containing complex binding
Child terms with annotated genes: signal recognition particle binding (6); snoRNP binding (1); ribosome binding (97); snRNP binding (8); RISC complex binding (4); preribosome binding (7)
